Organism: Rattus norvegicus
Source: Gene Ontology annotations
Aspect: biological process
Evidence codes: IBA biological aspect of ancestor; IEA electronic annotation; IMP mutant phenotype; ISO sequence orthology; ISS sequence or structural similarity

Genes annotated directly (13):
- Adra1a (adrenoceptor alpha 1A): acts upstream of or within, IMP PMID:18332105 | involved in, IEA
- Adra1b (adrenoceptor alpha 1B): acts upstream of or within, IMP PMID:18332105 | involved in, IEA
- Arhgap30 (Rho GTPase activating protein 30): involved in, IEA; ISO
- Ccdc125 (coiled-coil domain containing 125): involved in, IBA; IEA; ISO
- Cul3 (cullin 3): involved in, IEA; ISO
- Flcn (folliculin): involved in, ISS; IEA; ISO
- Heg1 (heart development protein with EGF-like domains 1): involved in, IEA; ISO
- Kctd10 (potassium channel tetramerization domain containing 10): involved in, IBA
- Myoc (myocilin): involved in, ISS; ISO
- Rasip1 (Ras interacting protein 1): involved in, IBA; IEA; ISO
- Ripor2 (RHO family interacting cell polarization regulator 2): involved in, ISS; ISO
- Scai (suppressor of cancer cell invasion): involved in, IBA; IEA; ISO
- Tnfaip1 (TNF alpha induced protein 1): involved in, ISS; IBA; IEA; ISO

Genes annotated directly: involved in, ISO (7):
- Kank1 (KN motif and ankyrin repeat domains 1)
- Kctd13 (potassium channel tetramerization domain containing 13)
- Mir223 (microRNA 223)
- Chordc1 (cysteine and histidine rich domain containing 1)
- Dlc1 (DLC1 Rho GTPase activating protein)
- Ripor1 (RHO family interacting cell polarization regulator 1)
- Mir21 (microRNA 21)

Genes annotated directly: acts upstream of or within, ISO (8):
- Arhgap35 (Rho GTPase activating protein 35)
- Bcl6 (BCL6, transcription repressor)
- Tns3 (tensin 3)
- Itgb1 (integrin subunit beta 1)
- Arap3 (ArfGAP with RhoGAP domain, ankyrin repeat and PH domain 3)
- Arhgap42 (Rho GTPase activating protein 42)
- Itga3 (integrin subunit alpha 3)
- Abl2 (ABL proto-oncogene 2, non-receptor tyrosine kinase)

GO term: negative regulation of Rho protein signal transduction
Any process that stops, prevents, or reduces the frequency, rate or extent of Rho protein signal transduction.
Identifier: GO:0035024
Synonyms: down regulation of Rho protein signal transduction; down-regulation of Rho protein signal transduction; downregulation of Rho protein signal transduction
Parent terms: is a regulation of Rho protein signal transduction; is a negative regulation of small GTPase mediated signal transduction
Regulates: negatively regulates Rho protein signal transduction
